# positive regulation of cysteine-type endopeptidase activity involved in apoptotic signaling pathway (GO:2001269)

Organism: Mus musculus
Source: miEAA, GO Annotations indirect mature

microRNAs (22):
mmu-miR-1187, mmu-miR-1198-5p, mmu-miR-23a-3p, mmu-miR-23b-3p, mmu-miR-297a-5p, mmu-miR-297b-5p, mmu-miR-297c-5p, mmu-miR-466a-5p, mmu-miR-466d-5p, mmu-miR-466e-5p, mmu-miR-466h-5p, mmu-miR-466i-5p, mmu-miR-466j, mmu-miR-466k, mmu-miR-466l-5p, mmu-miR-466m-5p, mmu-miR-466n-5p, mmu-miR-466p-5p, mmu-miR-5101, mmu-miR-511-3p, mmu-miR-511-5p, mmu-miR-669m-5p
